Organism: Homo sapiens
Source: Harmonizome
Sets of genes/proteins extracted from pathway figures in research publications using optical character recognition, updated for 2024

PMC2905744__F3: BAD, MTOR, PTEN
  Novel targets for the treatment and palliation of gastrointestinal neuroendocrine tumors (Pathway Figure Optical Character Recognition, )
PMC2708714__F2: APC, CTNNB1, DACT1, NLK, TBL1X
  Direct targets of WT1 identified in the Wnt signaling pathway (Pathway Figure Optical Character Recognition, )
PMC10551140__F7: BNIP3, BNIP3L, MTOR, NLRX1
  Sestrin2 protects against hypoxic nerve injury by regulating mitophagy through SESN2/AMPK pathway (Pathway Figure Optical Character Recognition, )
PMC10993426__F2: ATF4, GLTP, MLKL, STRAP, ZBP1
  Metabolites, metabolic pathways and related metabolic genes that take part in necrosis and necroptosis (Pathway Figure Optical Character Recognition, )
PMC10507626__F2: BACE1, MYD88, NLRP3
  Molecular mechanism of inducing cognitive impairment in OSA patients through intermittent hypoxia (IH) (Pathway Figure Optical Character Recognition, )
PMC2679749__F3: E2F4, EIF2A, FOXO3, MTOR
  Control of autophagy (Pathway Figure Optical Character Recognition, )
PMC10474868__F1: CDH1, CDH2, SMAD2, SMAD3, SMAD4
  Polyhydroxylated Fullerene C60(OH)40 Nanofilms Promote the Mesenchymal–Epithelial Transition of Human Liver Cancer Cells via the TGFB1/Smad Pathway (Pathway Figure Optical Character Recognition, )
PMC10384495__F2: ADIPOR1, ADIPOR2, ESR2, LEPR, MTOR, STAT3
  Molecular and Genetic Interactions between Obesity and Breast Cancer Risk (Pathway Figure Optical Character Recognition, )
PMC1774081__F6: CCK, GIP, HES1, RAC1
  Math1 signalling pathway (Pathway Figure Optical Character Recognition, )
PMC1857308__F9: ATG7, MTOR, PMP22
  The formation of peripheral myelin protein 22 aggregates is hindered by the enhancement of autophagy and expression of cytoplasmic chaperones (Pathway Figure Optical Character Recognition, )
PMC10894836__F2: CCND3, HMGA2, NOTCH3, SOX9
  MiRNAs on gliogenesis (Pathway Figure Optical Character Recognition, )
PMC24579__F6: CCND1, MAPK1, MAPK12
  Integration of tyrosine kinase signaling to both cAMP and MAPK 1,2 pathways, resulting in cell cycle arrest and the reduction of MAPK 1,2 triggered proliferation (Pathway Figure Optical Character Recognition, )
PMC2844640__F3: BAX, SMAD4, SMAD7
  Role of Radiation-induced TGF-beta Signaling in Cancer Therapy (Pathway Figure Optical Character Recognition, )
PMC10218067__F7: BCL2, CCNA1, CCNE1, CDK2, MTOR
  Rhein Induces Oral Cancer Cell Apoptosis and ROS via Suppresse AKT/mTOR Signaling Pathway In Vitro and In Vivo (Pathway Figure Optical Character Recognition, )
PMC10876676__F2: CD4, CRP, ICAM1, MPO, VCAM1
  Upon infection with HIV, the virus infiltrates cluster differentiation positive (CD4+) T-lymphocytes and induce pro-inflammatory intracellular micro-environment marked by increased ILB (Pathway Figure Optical Character Recognition, )
PMC10937592__F3: ABCA1, ABCG5, CYP7A1, NPC1L1
  Mechanism of SCFAs madiate a decrease in cholesterol levels (Pathway Figure Optical Character Recognition, )
PMC10707303__F5: ACE, MMP2, STAT1, WT1
  Fibrotic factors in the development of DKD (Pathway Figure Optical Character Recognition, )
PMC10739988__F2: EGFR, MTOR, STAT3
  Advance of the third‑generation EGFR‑TKI in the treatment of non‑small cell lung cancer (Review) (Pathway Figure Optical Character Recognition, )
PMC2764635__F8: CRK, EGF, EGFR, GRB2, MAL, RAF1
  Comparison of growth factor receptor signalling: This figure shows a comparison of ERK signalling from the EGF and Insulin receptors (Pathway Figure Optical Character Recognition, )
PMC2694555__F3: EGFR, PTEN
  Response to pathway inhibitors of tumor cells depends on the mechanism of pathway activation (Pathway Figure Optical Character Recognition, )
PMC10534826__F2: COMP, CS, GLS, PC, TH
  Impact of Opioids on Cellular Metabolism: Implications for Metabolic Pathways Involved in Cancer (Pathway Figure Optical Character Recognition, )
PMC3229969__F2: FRS2, GAB1, GRB2, MDM2, PDK1
  Roles of FGF signaling in stem cell self-renewal, senescence and aging (Pathway Figure Optical Character Recognition, )
PMC10522861__F7: BIN2, CAT, EBF1, EBF2, TPM1
  Analysis of the response mechanisms of Pinellia ternata to terahertz wave stresses using transcriptome and metabolic data (Pathway Figure Optical Character Recognition, )
PMC316535__F6: EGF, EGFR, GRB2
  Genetic models for ptp-2 signaling during (A) oogenesis and (B) vulval development (Pathway Figure Optical Character Recognition, )
PMC11206589__F2: BAX, CD44, CDK1, CDK2, CDK4
  Suggested anticancer molecular mechanisms of bromelain (Pathway Figure Optical Character Recognition, )
PMC11360101__F13: CDC42, RAC1, RHOA
  Actin Dysregulation Mediates Nephrotoxicity of Cassiae Semen Aqueous Extracts (Pathway Figure Optical Character Recognition, )
PMC10480466__F7: AZGP1, CDH1, CDH2, SMAD3
  Lenvatinib inhibition of EMT in ICC cells (Pathway Figure Optical Character Recognition, )
PMC10030510__F4: FAS, HK2, MTOR, TBK1
  Metabolic regulation of dendritic cell activation and immune function during inflammation (Pathway Figure Optical Character Recognition, )
PMC10380727__F2: C6, CTNNB1, DLK1, SMAD2, SMAD3, TRPC6
  Bioactive Compounds and Cardiac Fibrosis: Current Insight and Future Prospect (Pathway Figure Optical Character Recognition, )
PMC10037512__F6: CAD, MTOR, STX5
  Mechanism of STX5 involvement in HCC metastasis (Pathway Figure Optical Character Recognition, )

Collection: PFOCR Pathway Figure Associations 2024
